JAK2 (Janus kinase 2)
Homo sapiens, KEA3, GTEx.coexp library

Content: genes co-expressed with the kinase across GTEx samples

Co-expressed genes (300):
MSRB3, LATS2, CMKLR1, ITGB5, CD151, MARVELD1, CD302, ALDH1B1, CHURC1, SSR4P1, DSTN, CYB5R3, CCDC107, HAUS7, GRK5, RCAN2, ROR1, C12orf75, AMIGO2, BNIP2, FILIP1L, ACTB, IQGAP1, ACAN, PARD3B,
PRDM6, CCN5, CREBRF, MUSTN1, CRIM1, CSPG4, TWSG1, SUN2, FOXC1, SH3BGRL, SUSD5, CHRAC1, RBM27, YAP1, MMGT1, GDF7, SCARF2, SOD3, LINC00989, UGGT2, PITPNB, LINC01592, MPP7, CRTC3, KCTD9,
MIF4GD, STS, MYBL1, CC2D2B, CA5B, ACTA2-AS1, BICRAL, TMEM47, EBF1, RAP1B, OSBPL9, LINC01611, FOXD2-AS1, TAF5L, LBH, FOXN3, C11orf96, STK38L, PAWR, PPP1R14A, MR1, MCAM, FOXS1, ATF7, C1orf54,
OMD, ZNF362, ACOT9, ESD, COL18A1, PPP1CB, LTBP1, NXPH3, GLIPR1, ENOX2, ADRA2C, TASP1, KCNA5, GPR20, TBXA2R, COL4A2-AS1, LOXL1-AS1, TAGLN, NOX4, FRY, MSC-AS1, PICALM, C1QTNF7, UBA2, LRRFIP1,
LINC00310, RSU1, JAG1, STIMATE, MYO1D, CASC18, MAP3K7CL, TMTC1, PABIR1, MBNL1, HTR1B, TMEM43, CDYL, FOXL1, MRAP2, SMIM10, NKD1, EOGT, ZBTB16, RRAS, MTMR8, TMSB15B, NOTCH3, ZFHX3, FMOD,
SETMAR, WTIP, TBX18, ASPN, SDK1, RGS5, RHOB, RASSF3, TMEM181, LETR1, HEY2, NTRK3, OGN, FOXC2, ERG, RNF180, WDR1, KANSL1L, CLIC4, TSPAN2, CDC73, FHL5, NBEAL1, SPOPL, MBNL1-AS1,
PCDHB11, TNS1, EPS8, DACT3, PCSK7, PCDHB6, COL14A1, IGFBPL1, ITGA10, OCA2, CALHM5, MYH9, HOTAIR, FBXO42, HRCT1, RHOA, MANEA-DT, STAG1, SMURF1, AOC3, DOCK11, SLAIN2, HCCAT5, PXDC1, ANTXR1,
MIER1, COL8A2, PLS3, MOB2, SETBP1, SPEG, LDLRAD2, ESYT2, MEF2A, RASAL2, LPP, RERGL, IRAG1, EXT1, FBXL3, SACS-AS1, KCTD10, GPC6, ID2, SLC25A34-AS1, LINC01352, ADIRF, COL8A1, TRABD2B, MEGF6,
HAPLN3, EFHD1, CACTIN-AS1, LINC01139, PRDM16, LMOD1, ARHGAP10, LINC00670, MED30, FLNA, SNX18, RBMS3, ZNF136, CPED1, PDE5A, RASL12, YPEL2, ATP10D, LINC02523, ATL3, RNF217, SYF2, HDX, CASP12, ADAMTS9-AS2,
OSTM1, DIAPH2, FOXJ2, C1QTNF2, LINC02544, PIK3CA, KIF13A, CNTN4, MYLIP, CFAP97, P2RX1, MED27, WWC3, TPM2, CCDC3, SLX9, PKD2, PTGIS, PRKG1, ACTA2, MFGE8, PCDHB7, PLXDC2, GGTA1P, FGF13-AS1,
KLHL26, CRLF1, SH3RF3, LINC02817, ITGA8, CCDC102A, PCDHB9, PRELP, ECM2, EPC2, LINC01600, KCNAB1-AS2, CWF19L2, IGFBP7, RTL8B, ACTN4, ADAMTS10, CDH13, EPHA1-AS1, MAN2B2, AEBP2, MAP7D3, ROCK1, PDK3, VCL,
FCHSD2, RSF1, HBP1, SNAP23, FRZB, ARID4A, ADARB1, WWP2, TLN1, LINC02398, CRIP1, SMAD7, CSRP2, MYCBP2-AS1, ARHGEF39, FBLIM1, ATP10A, NTF3, CHSY3, CAVIN3, WDR44, TINAGL1, MYL9, FTX, SLC71A3P
